Organism: Rattus norvegicus
Source: Alliance of Genome Resources disease annotations
Evidence codes: IEA electronic annotation

Associated genes (2):
- Cdkn2a (cyclin-dependent kinase inhibitor 2A): implicated via orthology, IEA based on CDKN2A (Hsa)
- Cdkn2b (cyclin-dependent kinase inhibitor 2B): implicated via orthology, IEA based on CDKN2A (Hsa)

Disease: melanoma and neural system tumor syndrome
A syndrome characterized by predisposition to cutaneous melanoma and neural tumor (typically astrocytomas) development that has material basis in heterozygous mutation in the CDKN2A gene on chromosome 9p21.3.
Identifier: DOID:0111511
Synonyms: cutaneous malignant melanoma and cerebral astrocytoma; melanoma-astrocytoma syndrome
Parent terms: is a autosomal dominant disease; is a melanoma; is a syndrome; is a malignant astrocytoma
